negative regulation of serotonin uptake
Mus musculus, Gene Ontology annotations

Any process that stops, prevents, or reduces the frequency, rate or extent of the directed movement of serotonin into a cell.

Identifier: GO:0051612
Synonyms: down regulation of serotonin uptake; down-regulation of serotonin uptake; downregulation of serotonin uptake; negative regulation of 5-HT uptake; negative regulation of 5-hydroxytryptamine uptake; negative regulation of 5HT uptake
Parent terms: is a negative regulation of neurotransmitter uptake; is a regulation of serotonin uptake
Regulates: negatively regulates serotonin uptake
Aspect: biological process
Evidence codes: IDA direct assay; ISO sequence orthology

Genes annotated directly (4):
- Gpm6b (glycoprotein m6b): involved in, IDA PMID:18581270
- Nos1 (nitric oxide synthase 1, neuronal): involved in, IDA PMID:17452640
- Slc18a1 (solute carrier family 18 (vesicular monoamine), member 1): involved in, ISO
- Snca (synuclein, alpha): involved in, ISO
